# ADP transmembrane transporter activity

Organism: Macaca mulatta
Source: Gene Ontology annotations
Aspect: molecular function
Evidence codes: IBA biological aspect of ancestor; IEA electronic annotation

Enables the transfer of ADP, adenosine diphosphate, from one side of a membrane to the other.

Genes annotated directly (1):
- SLC25A17 (solute carrier family 25 member 17): enables, IEA; IBA

Genes annotated directly: enables, IEA (4):
- SLC17A9 (solute carrier family 17 member 9)
- SLC25A4 (solute carrier family 25 member 4)
- SLC25A41 (solute carrier family 25 member 41)
- SLC25A42 (solute carrier family 25 member 42)

Further genes annotated to more specific terms (6):
LOC719811 SLC25A23 SLC25A24 SLC25A31 SLC25A43 SLC25A5

Identifier: GO:0015217
Parent terms: is a adenine nucleotide transmembrane transporter activity; is a purine ribonucleotide transmembrane transporter activity
Child terms with annotated genes: ATP:ADP antiporter activity (5); ADP:phosphate antiporter activity (3)
